Organism: Sus scrofa
Source: Gene Ontology annotations
Aspect: molecular function
Evidence codes: IBA biological aspect of ancestor

Genes annotated directly (2):
- RBM41 (RNA binding motif protein 41): enables, IBA
- RNPC3 (RNA binding region (RNP1, RRM) containing 3): enables, IBA

GO term: U12 snRNA binding
Binding to a U12 small nuclear RNA (U12 snRNA).
Identifier: GO:0030626
Parent terms: is a snRNA binding
